# neuregulin binding

Organism: Homo sapiens
Source: Gene Ontology annotations
Aspect: molecular function
Evidence codes: IBA biological aspect of ancestor; IDA direct assay

Binding to a neuregulin, a member of the EGF family of growth factors.

Genes annotated directly (5):
- ITGAV (integrin subunit alpha V): contributes to, IDA PMID:20682778
- ERBB3 (erb-b2 receptor tyrosine kinase 3): enables, IDA PMID:20682778; IBA
- ITGB4 (integrin subunit beta 4): contributes to, IDA PMID:20682778
- ITGB3 (integrin subunit beta 3): contributes to, IDA PMID:20682778
- ITGA6 (integrin subunit alpha 6): enables, IDA PMID:20682778

Identifier: GO:0038132
Parent terms: is a growth factor binding
